Phenotype: gill lamella
Species: Danio rerio
Database: ZFIN single-gene phenotypes, by affected structure or process
Description: Multi-tissue structure that is the transverse vertical platelet on the gill filament, through which capillaries run. The primary gill lamellae carry numerous fine layers called secondary lamellae which are the actual regions of respiration and excretion.
Identifier: ZFA:0000211
Synonyms: gill lamellae
Parent terms: is a anatomical entity; is a multi-tissue structure; part of gill
Aspect: zebrafish anatomy

Genes whose perturbation gives this phenotype (2):
- eng (endoglin): (decreased size) eng<ump11/ump11> (AB) ZDB-PUB-230602-39
- il10 (interleukin 10): (epithelial cell morphology) il10<e46/e46> ZDB-PUB-200710-18
